Organism: Mus musculus
Source: SMPDB, Enrichment Map gene sets
Note: members projected from human orthologs

Genes (4):
Gpi1, Gusb, Hk1, Ugt8a

Pathway: Glycogenosis, Type III. Cori Disease, Debrancher Glycogenosis
Identifier: SMP0120617
